# GSK1023156A

Organism: Homo sapiens
Source: DSigDB
Evidence: kinase inhibitor profiling, GSK panel

Targets (1):
- PLK1 (polo like kinase 1): 4.72% of control activity at 1uM
